# regulation of catabolic process

Organism: Homo sapiens
Source: Harmonizome dataset GO Biological Process Annotations 2015
Set type: biological process

Any process that modulates the frequency, rate, or extent of the chemical reactions and pathways resulting in the breakdown of substances. (Gene Ontology, GO_0009894)

Genes (698):
PABPC1, GLMN, PRKD2, USP17L12, SNTG1, SOX17, NBAS, CD163L1, HGS, STK32A, APAF1, SREBF1, NR2C2, ANXA5, LZTS1, UBQLN4, SLC1A4, CENPE, BAG6, CUL4B, ALPK1, ADAM9, LARP1B, USP34, PSEN1,
TIMP3, USP17L17, GTPBP1, STOM, HAPLN1, PSMA7, RASIP1, HFE, PSMD10, SMURF1, PIK3CG, RNF139, IL1B, ITGB1, USP24, RRAGA, TMF1, GRIN2A, CSNK1D, NSMCE2, FABP1, ADAMTS7, PSMB6, PSMC6, TNF,
PDK1, KAT8, WAC, CNOT7, MAP1LC3B, DCN, ANAPC11, EIF2S1, CDC20, EGFR, N4BP1, WDR6, PSMA4, APOA5, ACIN1, CPT1A, CALCB, NRBP2, BMAL1, USP42, USP28, ITCH, PNPT1, NEDD4, IFT20,
HPR, SMC5, NELL1, PRICKLE1, GATA4, PSMB9, ANAPC10, RARRES2, USP17L19, SUMO1, IL33, RRAGD, PSMB11, ADRA2A, PSMB1, PNPO, RAD23A, ECD, GPX1, OPHN1, USP17L10, USP47, TRIB3, USP3, ADORA1,
UBC, USP45, ATG4B, IGF1, HAX1, RRAGB, PIM2, SNX33, GNA12, ULK3, PSMB3, CDC16, TNRC6C, PIK3R2, DISC1, C5, TBC1D14, PLEKHF1, HTR2A, CDK5RAP3, DAPK1, VMP1, SLC1A3, PIK3CA, GRIN2C,
CCNB1, CUL3, P2RX7, PBK, TIMP2, DAB2, TREM1, PPY, PHKG2, SLC37A4, ATRAID, USP17L2, ENTPD5, PAFAH1B2, INS, ZC3H12A, MYH11, DFFA, BOC, CISD2, PSMA8, YIPF1, USP25, AXIN1, SNX12,
NPC1, TRIM40, UBE2V2, PRKCG, PLOD2, RFWD3, STX5, SUFU, PRKN, OAZ1, BAD, LARP1, TWIST1, ABL1, ADRA1B, TIPARP, TMEM39B, USP51, PSME4, PEX13, AKR1E2, KEAP1, PINK1, DEDD, ANAPC5,
MAP1A, MYLK, USP19, UCHL5, NEDD4L, BTRC, RCHY1, USP10, SFRP4, HERC1, CPEB3, PSMD2, TEX14, OAZ3, LSM4, CBLB, TNRC6B, KLHL22, AKT2, AMBRA1, AURKA, ANAPC4, ANAPC7, PTPN1, CIDEA,
STIL, TYSND1, ITPKC, RB1, FANCF, MAP2K1, CHAF1B, USP33, DACT1, FBXL5, SECISBP2, SKP1, P2RX5, RAPGEF3, USP22, CEBPA, FBXW7, BSCL2, CASP1, PDCL3, MTCL2, DKKL1, TPR, USP6, MTMR2,
FBXO22, CHEK2, PPP1R3B, MAPK7, GPC3, C4BPA, CDKN1B, WNT1, PTK2B, RELA, PSMB8, CRNKL1, ULK1, CST3, PSMA3, COP1, PML, BLOC1S1, HSPBP1, PPARA, RAB12, PRKAA1, OAZ2, CDC42, NANOS1,
USP16, CENPF, ABCD2, FAM13B, USP37, FGFBP1, AZIN1, PSME3, RNF180, USP40, DPF3, PSMD14, RAD23B, FAP, TIMP1, NCOR1, RAB33A, LDLR, MAPK15, MTCL3, MAD2L1, QSOX1, NOS2, PSMC3, SAMD9L,
PSMA6, ZC3HAV1, MTCL1, GGA1, FHIT, MTDH, ELAPOR1, IFI16, DNAAF2, TMEM59, SNRPB, NPM1, PPP1CA, CAV3, TOB1, USP32, TFEB, NSF, IFT88, PI4K2A, USP8, UBE2K, IPPK, ABHD5, RPS27A,
FOXO1, FLNA, PSMB2, RIMS3, KRT6A, GJA1, PCSK9, SOCS4, USP17L5, CUL1, PSMD9, MT3, USP30, SCARB1, USP2, BCL2, GAPDHS, ASB9, SF3B3, CCDC22, MAD2L2, TEX38, USP44, ARAF, USP38,
HTR2B, SLC6A1, PLK1, APOA2, ATG13, BTG2, SUPT3H, UBA52, TP53INP1, DAB2IP, PRKAG1, PGAM1, UBXN1, USP14, BUB3, GDF5, AGO2, CD93, RUBCN, OSBPL7, LRPPRC, SERPINE2, MDH1, NKD1, MTOR,
PTEN, MYLIP, WNT5A, DDIT4, PSMD7, GGA3, STAT2, OGT, PSMD4, MDM2, HSP90AB1, KIF25, CA7, USP4, CTSC, PSMD1, MLXIPL, GABRA5, FBP1, PIAS1, HERPUD1, DNAAF4, USP5, ZFP36, LONP2,
DNM1L, UBE2D1, KCNK3, RIC1, VIP, PACSIN3, CNOT8, VDAC1, PSMC4, PSMD8, THRA, BARD1, USP29, PSMC1, KIAA1549L, PSMD5, SUMO3, RAB7A, CRTC3, DTHD1, TRIM32, USP18, WDFY3, REP15, SLC35C1,
STUB1, BAX, PPP2CA, TTK, XBP1, ZFAND2A, FZR1, SENP1, NRDC, INSR, PSMC2, SMAD7, CLU, PTK2, BANP, CDC23, SEC22B, WNT10B, KRT73, RACK1, ANAPC1, MRPS10, AKT1, DHX34, PCNA,
IL10, PSMB5, PSMC5, NDFIP1, ZFP36L2, CCAR2, GPD1, TNFRSF1B, FYN, CAPS, PHYHIP, POLR2G, ZNF207, RAB33B, NLRP6, BNIP3, AZIN2, USP21, NDUFA13, PSMG2, HTRA2, PLK2, SIRT2, CNR1, FAM131B,
SLIRP, HSF2BP, USP17L22, MYCBP2, LRRK2, NTHL1, FMN2, ZKSCAN3, IRAK3, PSMA1, TP53INP2, CNOT1, PSMF1, SNF8, PSME2, SMAD3, SUMO2, SNRPF, ABL2, RGP1, UQCC2, AADAC, PGK2, PTPN3, PSMD12,
PRKACA, GSK3A, CDC6, PSMD6, SH3D19, PSMB7, KRT15, TP53, DZANK1, PPP1R3D, USP9X, DAPK3, NRG1, RHBDD3, MAPT, PRKAG2, USP11, C4BPB, BECN1, UFL1, SNRPD1, EGLN2, SNCA, SCOC, FAF1,
SCFD1, AIFM1, ODC1, TRIB2, SERPINB12, ULK2, GCLC, AGAP2, GCK, RBIS, SLC22A3, UVRAG, DRAM1, TMEM39A, ADRB2, GMIP, USP20, CDC27, GZMA, APOE, FANCC, DAP, TRIM13, NEFM, SH3BP4,
HCAR1, TIMP4, USP17L11, MSTN, MRPS2, SLC35B3, NUB1, TBC1D5, TAF1, ATP5IF1, USP26, SORL1, ATG7, CLVS1, CSNK2A2, BUB1B, ZNF593, CDK1, USP1, APOC3, USP17L13, NEK6, HP, BAG5, SIRT1,
ATM, IST1, MBD5, PDE3B, NANOS3, TIGAR, RAB1B, SNX9, TRIB1, PSMB10, DLGAP5, SUPV3L1, MAP3K12, ATP1B1, PIK3CB, PSMD11, ASB2, BBS7, NUP93, TRIM67, KCNE2, USP17L20, PPARGC1A, RB1CC1, HDAC4,
COX8A, USP17L21, PNPLA2, ANGPTL3, CHMP4B, USP15, APC, CHST3, TRIM39, USP7, ZNF189, IRS1, GSK3B, PLIN5, USP13, UBE3A, PSMD13, TAF9, MAD1L1, PARK7, PRKG1, DRAM2, HIF1A, RALB, SQSTM1,
EGLN1, UBE2C, TMEM203, FBXO5, USP49, COMMD1, SMAD4, CSNK2A1, NANOS2, ACTRT1, PSMD3, PEX3, UBB, MEX3C, USP48, CDC26, KRCC1, RHBDF1, CLN3, CASP3, XPO1, CHMP4A, PRKCD, APOC1, ADAM8,
ATP2B4, SVIP, GPLD1, PKD1, GABARAPL2, FURIN, SNX1, STAT3, EGF, IFNG, FBXO43, NDUFB9, PSMA5, ZCCHC17, SERPINB10, OBSCN, PFKP, USP36, LPCAT1, SOX9, UBXN2A, RRAGC, LENG9, IER3, PLK3,
PYCARD, PSMA2, PSMB4, DAPK2, TXLNA, IRS2, SUPT5H, SLCO1A2, MDM4, USP9Y, ANAPC2, APOA1, MYOM1, SNX3, CSPG5, UBE2E1, PSME1, VCP, USP17L18, CSNK2A3, SOCS5, VPS28, RNF5, SHH, USP31,
TNFAIP3, GIPC1, HCAR2, PRKAA2, DVL1, NKD2, ANXA2, ERN1, USP43, FBXL2, GBA1, ARNT, APOC2, PPP1CB, EVA1B, BUB1, USP35, LMCD1, PRKCE, FCGR3B, ESPL1, DDRGK1, TLK2

Link: http://amigo.geneontology.org/amigo/term/GO:0009894
